Set: Top 500 up genes for SARS-CoV-2 infection Day 21 in ferret right cranial lung from GSE160824
Species: Homo sapiens
Database: Enrichr library COVID-19 Related Gene Sets 2021
Study: GSE160824
Set type: gene sets from coronavirus studies: infection signatures, host interactors and screen hits
Resource: https://maayanlab.cloud/covid19/

Genes (398):
TUBB6, ACLY, DYNLRB1, CR1L, CALM2, PRDX6, ALDH7A1, HSPE1, SSX2IP, RPL3, GALT, TATDN1, AKR1A1, HTATIP2, RPL39, UROD, CEMIP, SDHAF2, FUNDC2, HIGD1A, RAN, MAD2L2, AIF1, PLEKHB1, DPYSL4,
TMEM106C, WSB2, PGLYRP2, NAGK, RRAGC, PCP4L1, PSMB5, ANAPC15, FGF13, MOB3C, DNAJC12, GLRX, ANAPC16, CENPQ, ALG5, CIB1, PHF23, TOMM22, SQLE, RPL12, KRTCAP2, GPR157, STUB1, FARSB, DAD1,
OPTN, MLIP, USF1, TRIAP1, LRRC25, ILF2, CD8B, IL11RA, S100G, DCTN3, STARD5, AADACL3, HIBADH, GJB2, SHMT1, SCCPDH, SAYSD1, ABAT, EIF6, RMI2, XBP1, PHOSPHO1, PSMA7, RRP36, SRP14,
USP5, NR2C2AP, MCOLN2, TP53I3, E2F5, PSMB6, NDUFB3, DUSP14, KEAP1, PRMT1, MPHOSPH6, IFNGR2, PCCB, HMGCS1, OAT, MBL2, ARL6IP4, DXO, CAPN6, TENM2, IFNG, LAP3, GLRX3, AKTIP, SLC4A1,
TSPAN15, SNRPD2, PSMB10, NDUFA9, ENO1, SOCS1, CUTC, EMC8, MRPS28, MFAP3L, IDH1, ARL4A, PRKAR2A, ACAA1, ALAD, FAM47E, CHCHD1, FBXO10, GGCT, BHLHE22, DCTD, MRPL52, SMIM19, DYNC1I1, TMEM183A,
SDHB, KLHL4, ALAS2, SMIM13, KCNS3, EMG1, PAIP2B, TIMM17A, MRPL34, NPRL2, GRSF1, NDUFS2, BPNT1, DDIT4, TAF10, TBCB, PFKP, RPS19BP1, SEC13, LAMTOR1, RPL36AL, DCPS, VMA12, ATRAID, LST1,
EIF3K, NOP10, ERCC1, DET1, RBX1, DLST, SERP1, RANGRF, RPL19, NDUFA2, TMX2, TPM3, FABP3, HCK, SLC9C2, CSMD1, NEDD8, GOT1, PSMB7, KCTD3, ELOVL5, DDX39A, HARBI1, ZFYVE19, PDAP1,
EVA1A, ZC3HC1, TMEM258, RNF41, FBXO40, HNRNPAB, ABHD17C, PSPH, MFSD2A, FIS1, MRPL32, FUCA2, PFDN6, HMBS, DKC1, HYKK, ITM2A, RPN1, ITGA2B, NSDHL, SEC14L2, GNMT, POLR3GL, IFT20, PSMD4,
ERRFI1, NUGGC, PIGM, PRELID1, FDFT1, ZC3H10, GRB2, ECH1, PSME2, NGDN, SC5D, EIF4A1, FGB, DHPS, DTD1, MRPS7, NDUFAB1, MSMO1, EXOSC1, PGK1, AMFR, IGSF6, GAPDH, NUDT19, INSIG1,
RPS11, MPC2, THAP11, FBL, CKAP4, CCDC62, PGRMC1, RETN, MRPL20, PGM1, SNRNP35, DGAT2, DBI, STARD4, COQ7, SNX3, GZMA, PSMG1, EMC2, PSAT1, PRDX2, RGS9, GSG1L, DHTKD1, SFTA2,
CERS2, SFXN3, RNF25, EMC6, MRPL46, MPI, TUBB1, NEU2, BAG1, MCCC1, PBDC1, RAB27A, ALG1, RABEPK, SLC12A2, PEBP1, PSMD9, TERF2IP, NDUFB10, CTNNB1, GLTP, ACSL3, METTL1, LSM4, PITHD1,
LGSN, MIMS2, RPF2, FGG, PSMC4, PIGH, ETHE1, MED29, KIAA1191, ABCA1, GNL2, TMEM97, DEPDC7, ARL3, NPY, ACAT2, EPB42, COQ9, SLC25A38, ATP6V1G2, TIMM8B, WDR74, ST3GAL5, SNAPIN, UBE2M,
ACAT1, FECH, ACSM5, EMC10, ECI2, TIMM22, MCFD2, NIP7, HSD17B13, PSMD8, STOML2, RHAG, ERH, RUVBL1, PDHB, PPIA, POMP, PJA1, SWI5, LTB4R, PPM1K, HSD17B11, CTBS, MLF2, ACADM,
PROC, RNF180, SNRPN, F9, CMTM7, QDPR, TPRG1L, TMEM147, MSRB2, PTPMT1, SFTPC, ORMDL2, YIPF3, ECHS1, PSMC3, PERP, HAX1, PSMA4, RASSF4, LIPH, YRDC, MGST1, HINT2, TMED2, DCAF11,
NDUFB4, KEL, MTHFD1, PES1, CAPNS1, SRSF9, TUBA4A, RPL27, CRYL1, NDUFB8, FAM174B, ATP6V0E1, CD9, NAP1L2, CPN1, CNPY2, TUSC2, KCNK1, PSMB3, PSMA3, MAPK3, LPL, SNRPD3, PSMB4, CTPS1,
TSPAN6, CNN2, TSPAN3, TXN, MRPL49, GCLC, THOC7, CBR3, SMN2, NSUN2, SLC25A4, DNLZ, LANCL2, NDUFS4, SDHC, HEMGN, CDK4, ENY2, HSPB8, CLTA, GCDH, ASNSD1, NOB1
